# anterograde dendritic transport of neurotransmitter receptor complex

Organism: Drosophila melanogaster
Source: Gene Ontology annotations
Aspect: biological process
Evidence codes: IBA biological aspect of ancestor

The directed movement of a neurotransmitter receptor complex along microtubules in nerve cell dendrites towards the postsynapse.

Genes annotated directly (2):
- Khc (Kinesin heavy chain): involved in, IBA
- Kif3C (Kinesin family member 3C): involved in, IBA

Identifier: GO:0098971
Parent terms: is a receptor localization to synapse; is a anterograde dendritic transport
